Organism: Homo sapiens
Source: Harmonizome dataset GeneRIF Biological Term Annotations
Set type: biological term
Association: gene-biological term associations from literature-supported statements describing functions of genes
Measurement: association by literature curation

Genes (30):
S100A6 SCD RGS7 TLR4 IL6 ZDHHC2 PPARG SHBG SLC27A1 VASP FABP1 INS ABCA1 AKT1 HNF4A BIRC2 CD36 NOS3 FASN AHSG NFKB1 BIRC3 PRKAA1 PPARD NOS2
CCL2 DSP LCK FFAR1 PLIN2

Gene set: palmitate
